GO term: negative regulation of phosphatidylinositol 3-kinase/protein kinase B signal transduction
Species: Canis lupus familiaris
Database: Gene Ontology annotations
Description: Any process that stops, prevents, or reduces the frequency, rate or extent of phosphatidylinositol 3-kinase/protein kinase B signal transduction.
Identifier: GO:0051898
Synonyms: negative regulation of phosphatidylinositol 3-kinase signaling/protein kinase B signal transduction; negative regulation of PI3K-PKB/Akt pathway; negative regulation of PI3K/Akt signal transduction; negative regulation of PI3K/PKB signal transduction
Parent terms: is a regulation of phosphatidylinositol 3-kinase/protein kinase B signal transduction; is a negative regulation of intracellular signal transduction
Regulates: negatively regulates phosphatidylinositol 3-kinase/protein kinase B signal transduction
Aspect: biological process
Evidence codes: IBA biological aspect of ancestor; IEA electronic annotation; ISS sequence or structural similarity

Genes annotated directly (4):
- INPP5K (inositol polyphosphate-5-phosphatase K): involved in, IBA; IEA
- PHLDA3 (pleckstrin homology like domain family A member 3): involved in, IBA; IEA
- PIK3IP1 (phosphoinositide-3-kinase interacting protein 1): involved in, IBA; IEA
- PTEN (phosphatase and tensin homolog): involved in, ISS; IEA

Genes annotated directly: involved in, IEA (24):
- BANK1 (B cell scaffold protein with ankyrin repeats 1)
- DAG1 (dystroglycan 1)
- DDIT3 (DNA damage inducible transcript 3)
- EPHA7 (EPH receptor A7)
- GPER1 (G protein-coupled estrogen receptor 1)
- LEMD2 (LEM domain nuclear envelope protein 2)
- MAGI2 (membrane associated guanylate kinase, WW and PDZ domain containing 2)
- MMP3 (matrix metallopeptidase 3 (stromelysin 1, progelatinase))
- MSTN (myostatin)
- NHERF1 (NHERF family PDZ scaffold protein 1)
- NOP53 (NOP53 ribosome biogenesis factor)
- PHLPP1 (PH domain and leucine rich repeat protein phosphatase 1)
- PIK3CB (phosphatidylinositol-4,5-bisphosphate 3-kinase catalytic subunit beta)
- PIP5KL1 (phosphatidylinositol-4-phosphate 5-kinase like 1)
- PPP2CA (protein phosphatase 2 catalytic subunit alpha)
- PTPRJ (protein tyrosine phosphatase receptor type J)
- SFRP5 (secreted frizzled related protein 5)
- SH2B3 (SH2B adaptor protein 3)
- STAMBP (STAM binding protein)
- TREM2 (triggering receptor expressed on myeloid cells 2)
- TSC2 (TSC complex subunit 2)
- TWIST1 (twist family bHLH transcription factor 1)
- USP49 (ubiquitin specific peptidase 49)
- WDR91 (WD repeat domain 91)
